# GO0033691 sialic acid binding

Organism: Mus musculus
Source: miEAA, miRWalk GO mature

microRNAs (6):
- mmu-miR-181a-5p
- mmu-miR-190a-5p
- mmu-miR-24-3p
- mmu-miR-26a-5p
- mmu-miR-324-3p
- mmu-miR-758-3p
